# activitymodifying

Organism: Homo sapiens
Source: Harmonizome dataset GeneRIF Biological Term Annotations
Set type: biological term
Association: gene-biological term associations from literature-supported statements describing functions of genes
Measurement: association by literature curation

Genes (8):
CALCRL RAMP3 RAMP1 ADM RAMP2 CRCP CALCR ADM2
